Organism: Homo sapiens
Source: Gene Ontology annotations
Aspect: biological process
Evidence codes: IEA electronic annotation

Genes annotated directly (1):
- NEFL (neurofilament light chain): involved in, IEA

Further genes annotated to more specific terms (1):
KRT5

GO term: intermediate filament polymerization or depolymerization
Assembly or disassembly of intermediate filaments by the addition or removal of component parts from a filament.
Identifier: GO:0045105
Parent terms: is a protein-containing complex organization; part of intermediate filament cytoskeleton organization
Child terms with annotated genes: intermediate filament polymerization (1)
